# apoptotic nuclear changes

Organism: Gallus gallus
Source: Gene Ontology annotations
Aspect: biological process
Evidence codes: IEA electronic annotation; IGI genetic interaction

Alterations undergone by nuclei at the molecular and morphological level as part of the execution phase of apoptosis.

Genes annotated directly (3):
- ACVR1C (activin A receptor type 1C): involved in, IEA
- CASP6 (caspase 6): involved in, IGI with CASP6 PMID:11953316
- CDK5RAP3 (CDK5 regulatory subunit associated protein 3): involved in, IEA

Further genes annotated to more specific terms (10):
- DICER1 (dicer 1, ribonuclease III)
- VPS54 (VPS54 subunit of GARP complex)
- ENDOG (endonuclease G)
- TOP2A (topoisomerase (DNA) II alpha)
- DFFB (DNA fragmentation factor subunit beta)
- DNASE2B (deoxyribonuclease 2 beta)
- ERN2 (endoplasmic reticulum to nucleus signaling 2)
- EXOG (exo/endonuclease G)
- DNASE1L3 (deoxyribonuclease 1 like 3)
- REL (REL proto-oncogene, NF-kB subunit)

Identifier: GO:0030262
Parent terms: is a cellular component disassembly involved in execution phase of apoptosis
Child terms with annotated genes: apoptotic DNA fragmentation (9); apoptotic chromosome condensation (4)
